Factor: Mcm2 (Minichromosome maintenance 2)
Species: Drosophila melanogaster
Database: ChIP-Atlas target genes
Method: ChIP-seq peaks within 1 kb of the transcription start site, averaged over public experiments; at most 1,000 genes are listed

Genes ranked by mean peak score (1000):
ORY, PAN3, CG32486, tun, CG8249, CG43711, Meltrin, Lrch, CLIP-190, CG6006, glec, Elp6, Dic1, CG31279, raw, caps, Esyt2, Cftr, TM4SF, kuz, B4, sick, rho, CG5455, kek1,
srp, CenG1A, bnl, sowah, Toll-7, Sfp26Ad, Gpdh1, IP3K1, bab2, Hsp70Bc, Nup93-1, Clic, Svil, edl, chn, stx, ras, dlp, RecQ5, Lac, smash, drongo, betaTub60D, Pits, CG42788,
SteXh:CG42398, alphaTub84B, Tailor, Gmap, shot, CG31038, Best1, Myo31DF, CG6094, Tpst, CG46311, CG31145, Cyp6a9, Cyp6a20, Unc-115a, kay, MESR3, cib, Nedd4, Arc1, Mnr, pyd, RhoGAP18B, Ziz, Obp28a,
Wdr62, zfh1, Sirup, CG7227, mbc, Nup98-96, rgn, Hsp70Bbb, Ste12DOR, cbt, Cyp4e2, mRpS6, Cip4, Hsp70Bb, Cipc, KrT95D, p38b, CG9008, unc-5, rgr, Lnpk, Socs36E, CG17681, Thor, GEFmeso,
CG42697, CG14982, CG10863, Sesn, CG46429, pxb, lbk, CG10731, Fhos, Pde11, aqz, Dif, hang, AnxB11, Leash, CG14696, Mrp4, MFS3, Gli, pnt, Tl, Pdi, rut, emc, Dyrk2,
out, osp, cic, Pepck1, Hsp70Ba, CG8468, CG45087, Idgf3, nclb, CG30016, CG30015, Sdb, cv-2, LanA, yuri, Prx2, stg, Gdap2, Gale, IP3K2, Abl, CG10962, CG7737, Mettl3, pyr,
Ugt316A1, Sfxn2, DPCoAC, CG7120, CG5180, Reg-2, spri, by, Itpr, Msp300, scf, JhI-26, CG30099, CG1532, Atpalpha, sli, ast, S, Rgl, Nuak, Eip75B, sgll, CG9932, CG2993, CG42354,
Pino, AMPdeam, Lasp, Dab, CG43954, sdt, bbg, CG15279, Btk, Sox14, Mpcp2, CG43246, cno, Ubi-p63E, Inos, PAN2, Dscam1, AIMP1, ush, Tsp42Ee, Tsp42Ed, CG1628, tna, Moe, GstE12,
Fuca, CG11714, Swip-1, EMC5, Reg-5, CG11883, ro, T48, CG10433, Mob2, spin, Men, Hil, CG9945, CG13896, kraken, CG4291, Tob, LanB2, CG33170, CG33169, SLC5A11, CG8419, Df31, InR,
Cyp309a1, CG32267, CG14971, LysB, Tep4, CG30195, CG2852, COX7AL2, Ugt302C1, dod, bun, CG8026, CG45085, Su(z)2, sra, Bin1, Sf3a1, Irc, Prosap, vari, PGRP-LF, CG9328, CG15025, Tgi, tei,
mfas, Obp99b, CG3358, firl, CG3164, CG7920, CG5853, CG6966, Col4a1, Indy, GILT1, Sema5c, Galphai, Drat, mam, pdgy, Top1, CG15097, CG15082, CG43736, Bcat, sea, fabp, Orp8, fng,
atos, Vps33B, Fur1, Cnx99A, inaE, CG1607, kek4, pkaap, mtgo, crp, nemy, ImpL2, CG46460, CG42324, Piezo, Hml, CG5835, Acbp1, LRP1, EcR, CG14757, CG12290, sgl, jar, fok,
N, Klp98A, CG6891, snRNP-U1-C, gukh, Spt-I, Spn, Snoo, GLaz, wb, mew, capt, Tango14, Gdh, CG15742, E(spl)mbeta-HLH, CG9436, FER, ome, sktl, bin3, Ntan1, Diap1, robo2, CG17544,
Pdcd4, RabGGTa, Dgp-1, RpS10a, Rbp1-like, Mgstl, MYPT-75D, CG7231, siz, cu, Cerk, CG10581, Lrr47, Fatp1, mor, Hel89B, CG15399, Baldspot, aop, drn, SCaMC, Rab32, Fie, CG42353, Ppa,
Cyt-b5-r, CG17928, Mocs1, CG6310, CG12560, Rm62, His4:CG33909, His4:CG33905, His4:CG33903, His4:CG33901, His4:CG33889, His4:CG33887, His4:CG33885, His4:CG33883, His4:CG31611, His3:CG33866, His3:CG33863, His3:CG33860, His3:CG33857, His3:CG33854, His3:CG33851, His3:CG33848, His3:CG33845, His3:CG33842, His3:CG33839,
His3:CG33836, His3:CG33833, His3:CG33815, His3:CG33812, His3:CG33809, His3:CG33806, His3:CG33803, His3:CG31613, CG42524, rdx, His3:CG33830, His3:CG33827, His3:CG33824, His3:CG33821, His3:CG33818, raskol, kibra, Cam, CG8173, Ncc69, Tis11, AdamTS-A, l(1)G0320, Samuel, RpS28b,
CG1092, Fas3, wgn, RpL30, CG15365, moody, kst, Drsl6, Drsl1, CG42663, klar, CG8306, BORCS6, CG10038, Psc, Oatp74D, Inx2, Nost, Hsp83, CG14965, Ten-m, GstD1, CG31886, Ect3, yem,
hoip, Tpi, Pka-C1, Ctl2, Ppn, CG6073, CG34130, sty, Ae2, alph, Gadd45, CG31041, RhoGAP93B, shn, CG7458, CG18545, CG33090, unc, CG15445, pyx, Tollo, CG33229, spz, dre4, rdgB,
Vti1b, Vha100-2, tara, mfrn, hppy, Gp93, CG7991, p, IntS6, CG8036, Rtel1, CG1142, SK, scyl, arr, SpdS, Calr, Sfxn1-3, cora, Gbs-70E, Hexo2, AcCoAS, CG15784, lolal, mld,
mib1, TP53INP, ps, lama, CG46456, ZnT63C, CG14968, Pvf2, CG10527, NFAT, Gp150, CG3036, Act42A, eas, dmGlut, CG31406, dco, GstT4, nrv1, cnc, aus, sut1, slv, a, Cortactin,
Cad87A, CG31211, CG12236, AnxB9, udd, Vrp1, Cul4, CG32982, CG8547, puc, dally, RhoL, Pvr, hry, CG4174, CG13380, plum, lawc, Trf2, CG5707, CG31075, SREBP, Gyc76C, CG42637, Nsf2,
AGO2, trol, Mkp3, CG8230, Atet, Rcd2, Pep, wun2, wun, for, TAF1B, Invadolysin, ssp3, glob1, Adss, heph, Spn88Ea, CG2003, lola, Sur-8, CG34279, CG33791, CG18170, CG12104, Unc-76,
Mbs, Lk6, CG16903, CG12541, nuf, mgl, Tak1, Treh, Ste:CG33247, Ste:CG33237, CG6231, CG44325, CG31674, cindr, Wdr92, Prestin, CG9896, grn, stmA, fz2, dmpd, mthl1, SNRPG, ena, Tfb5,
Rtnl1, CG31917, Sam-S, beat-IIIc, Septin4, CG4678, CG13917, Shmt, CG3726, blot, CG31223, pico, nkd, Mapmodulin, CG6621, Set2, CG1998, ken, Mondo, Mical, Lsd-2, CG3909, mub, chk, ced-6,
brat, Ste:CG33243, Ste:CG33239, MP1, CG45092, eIF5B, armi, CG46463, gpp, Sik3, Dmtn, CG2865, cv-d, Ip6k, RhoU, Naxe, Echs1, Ufd1, NaPi-III, RhoGAP19D, Pisd, CG1812, CG13970, Atg6, vimar,
olf186-M, Ste:CG33236, CG30156, CG17002, pst, Sec63, RpL3, Pde8, CG6693, Aldh, pum, aos, Jupiter, Glyp, CG14710, CG12643, Nepl8, betaTub56D, LpR2, CG7744, CG13868, Pomp, E23, Snx27, Sec61alpha,
Jheh2, FASN1, Daxx, beat-Ia, CG34370, shg, cpa, msi, Cdep, dikar, Tb, RpL18A, MESR4, ctp, rno, mri, bcd, CG32301, Exn, Akt, ATPsynC, ftz-f1, Ndae1, NK7.1, kek5,
Ulp1, chrb, Itgbn, CG8034, CG42238, Adgf-A2, Adgf-A, tay, px, drpr, RpL7-like, JhI-21, CG34164, chinmo, E(spl)m3-HLH, fz, comm2, CG34347, prage, daw, Mec2, p130CAS, Secp43, ND-B8, Diedel,
CG9663, CG2310, CG1354, wnd, trx, Traf4, eIF2A, CG11362, CG6333, fray, CG7694, CG7149, Cdc14, CG6023, cpo, TER94, sesB, CG6293, CG11788, CG10444, Nup205, bves, Stt3A, CG1544, pigs,
HDAC6, CG9114, Tig, Paics, Nrt, CG15482, imd, aralar1, Dp1, CG31705, twit, spg, Sc2, Apc, trio, fwd, htk, eIF3a, CG1074, elm, MED27, TfIIA-S, Pli, Hr39, CG31729,
CG31626, tefu, mRpL34, awd, Hsc70-4, Dg, tsh, mnd, Ttc7, Idh, CG11964, sog, rost, mura, RnpS1, Plp, Or71a, CG7900, CG42327, zf30C, PolrMT, frtz, RpS11, CG14339, CG14207,
CG34330, RpL26, CG3902, CG31637, lectin-28C, Cth, CG2924, Act5C, speck, rdog, Tet, NSD, CG46385, CG42855, BOD1, jagn, Cbl, ph-d, blow, Nagk, CG5674, mRpL55, cdi, Syx13, Aldh-III,
ATPsynD, brk, Kdm2, DIP-epsilon, CG13982, CG12054, Syp, Hex-A, Gip, Pgk, Orct, Bacc, mfr, bol, Tsp66E, Ogdh, Jasper, CG5004, CG15528, Tsp42Ea, Sfmbt, CG5439, CG43925, CG30159, step,
dnc, Fkbp14, CG1416, Socs16D, HmgZ, Imp, CG10011, GLS, fru, Tlk, Rala, Capr, Pp2B-14D, Pdp1, Uba1, Gapdh2, Cyp9f3, CG42340, CG3918, CG2811, CG17292, vkg, tou, Sdc, Sara,
REPTOR, PNPase, Gprk2, Fib, CG3085, hdly, Vha68-2, Rop, Ras64B, vig, RpL41, NaCP60E, Dolk, larp, RasGAP1, CG11686, Ace, Nelf-A, CG6126, CG3337, CG31287, lace, RapGAP1, LanB1, CG5001,
Men-b, CG9920, CG9902, CG6051, bark, Flo2, CG32590, toc, Idh3a, CrebA, CoRest, CG14414, CG1146, pelo, SNF4Agamma, Plod, CrebB, CG45263, sdk, pAbp, l(1)G0469, Prp16, JMJD7, CG10738, fra,
CG11899, Tm1, His2B:CG33868, ttk, eEF1alpha1, cwo, RpL34b, ERp44, CG8132, CG3632, Sgt, CG6785, CG6770, CG3009, CG16758, CG13192, BicD, Smg5, Pcyt1, CG32313, nmo, Rab35, Pop4, MCU, CG10600,
Hipk, Cypl, CHKov1, RhoGAP71E, CG7656, Hsp27, CG34417, CG13252, CG9331, mim, crol, Top2, MFS14, CheB42c, CG13334, CG10026, CG13117, CG7692, CG6195, CG31220, mtd, tacc, Cpr, fus, Mmp1,
CG15531, tyn, P5cr-2, His2B:CG33910, His2B:CG33908, His2B:CG33906, His2B:CG33902, His2B:CG33900, His2B:CG33888, His2B:CG33886, His2B:CG33884, His2B:CG33880, His2B:CG33878, His2B:CG33870, CG8003, CG5823, CG32066, CG13631, TTLL4A, Src64B, HDAC1, Frl, CG13484, oaf, dup,
Slh, SRPK, CheA56a, CG30122, RpS28a, Mgat2, Dis3, Rrp5, Axn, yps, Cbs, CG13430, BORCS7, CG43693, CG31021, CG2246, CG13375, cact, Sarm, Lkb1, CG9588, CG3662, Agpat4, rols, inc
